Organism: Canis lupus familiaris
Source: Gene Ontology annotations
Aspect: biological process
Evidence codes: IBA biological aspect of ancestor; IEA electronic annotation

Genes annotated directly (1):
- IFNG (interferon gamma): involved in, IBA; IEA

Genes annotated directly: involved in, IEA (4):
- IFNGR1 (interferon gamma receptor 1)
- IRF1 (interferon regulatory factor 1)
- JAK1 (Janus kinase 1)
- STAT1 (signal transducer and activator of transcription 1)

GO term: type II interferon-mediated signaling pathway
The series of molecular signals initiated by interferon-gamma binding to its receptor on the surface of a target cell, and ending with the regulation of a downstream cellular process, e.g. transcription. Interferon gamma is the only member of the type II interferon found so far.
Identifier: GO:0060333
Synonyms: gamma-interferon-mediated signaling pathway; immune interferon signaling pathway; interferon-gamma-mediated signaling pathway; interferon-gamma-mediated signalling pathway; type II IFN-mediated signaling pathway
Parent terms: is a interferon-mediated signaling pathway; part of cellular response to type II interferon
